Organism: Xenopus tropicalis
Source: Gene Ontology annotations
Aspect: biological process
Evidence codes: ISS sequence or structural similarity

Genes annotated directly (1):
- ilf3 (interleukin enhancer binding factor 3): acts upstream of or within, ISS

GO term: spliceosome-depend formation of circular RNA
Formation of circular RNAs (circRNAs) by back-splicing circularization of pre-mRNAs in a spliceosome-dependent process.
Identifier: GO:0160091
Parent terms: is a mRNA splicing, via spliceosome
